microRNA set: Muscle Atrophy
Species: Homo sapiens
Database: miEAA, HMDD precursor

microRNAs (54):
hsa-mir-199a-1, hsa-mir-501, hsa-mir-148a, hsa-mir-23a, hsa-let-7c, hsa-mir-18a, hsa-mir-34a, hsa-mir-100, hsa-mir-140, hsa-mir-132, hsa-mir-145, hsa-mir-376c, hsa-mir-487b, hsa-mir-28, hsa-mir-199a-2, hsa-mir-195, hsa-mir-125a, hsa-mir-206, hsa-mir-22, hsa-mir-221, hsa-mir-154, hsa-mir-103a-2, hsa-mir-210, hsa-mir-222, hsa-mir-155,
hsa-mir-19b-1, hsa-let-7i, hsa-mir-126, hsa-mir-381, hsa-mir-335, hsa-let-7e, hsa-mir-146b, hsa-mir-146a, hsa-mir-299, hsa-mir-21, hsa-mir-320a, hsa-mir-103a-1, hsa-mir-130a, hsa-mir-151a, hsa-mir-495, hsa-mir-30a, hsa-mir-107, hsa-mir-379, hsa-mir-214, hsa-mir-223, hsa-mir-99b, hsa-mir-432, hsa-mir-452, hsa-mir-199b, hsa-mir-29c,
hsa-mir-143, hsa-mir-497, hsa-mir-362, hsa-mir-19b-2
